GO term: positive regulation of miRNA catabolic process
Species: Macaca mulatta
Database: Gene Ontology annotations
Description: Any process that activates or increases the frequency, rate or extent of miRNA catabolic process.
Identifier: GO:2000627
Synonyms: positive regulation of microRNA catabolic process
Parent terms: is a positive regulation of catabolic process; is a regulation of miRNA catabolic process; is a positive regulation of miRNA metabolic process
Regulates: positively regulates miRNA catabolic process
Aspect: biological process
Evidence codes: IEA electronic annotation

Genes annotated directly: involved in, IEA (4):
LIN28B, PNPT1, ZC3H12A, ZSWIM8
